Vitamins Insufficiency Causes Homocysteine High Level Synthesis
Homo sapiens, Enrichr library Elsevier Pathway Collection

Set type: genes taking part in a curated pathway
Resource: http://www.transgene.ru/disease-pathways/

Genes (15):
- CBS (cystathionine beta-synthase)
- CD320 (CD320 molecule)
- DHFR (dihydrofolate reductase)
- FOLR1 (folate receptor alpha)
- FOLR2 (folate receptor beta)
- GNMT (glycine N-methyltransferase)
- LMBRD1 (LMBR1 domain containing 1)
- MTHFR (methylenetetrahydrofolate reductase)
- MTR (5-methyltetrahydrofolate-homocysteine methyltransferase)
- MTRR (5-methyltetrahydrofolate-homocysteine methyltransferase reductase)
- SHMT1 (serine hydroxymethyltransferase 1)
- SLC19A1 (solute carrier family 19 member 1)
- SLC46A1 (solute carrier family 46 member 1)
- TYMS (thymidylate synthetase)
- VDR (vitamin D receptor)
